Organism: Homo sapiens
Source: ChEA3 tissue library, brain
Content: genes co-expressed with the factor in samples of this tissue

Co-expressed genes (300):
COL5A2, COL12A1, COL1A2, EDNRA, FBN1, COL6A2, ADGRA2, CAVIN1, EMILIN1, GJD3, FBLN2, P4HB, COL5A1, NPR3, NIBAN2, COL1A1, FBLN5, SHC1, FKBP10, COL6A3, SCARF2, COL6A1, MYOF, TLN1, PDGFRB,
RRBP1, IGFBP4, CALR, PRRX1, GANAB, SLC4A2, LAMB1, SEC61A1, ACTN4, EHD2, ITGB1, LGALS1, EFEMP2, LOXL2, CD248, COL3A1, WDR1, KIRREL1, TIMP2, TGFB1, HDLBP, PLEC, FLNA, DDR2, FSTL1,
EHBP1L1, MRC2, SERPINH1, MYO1C, PTK7, PIEZO1, LASP1, MSN, COL4A2, FLNB, PXDN, MYH9, BCL9L, GALNT2, ITGA3, COPZ2, PKM, FURIN, TRAM2, TSSK5P, PLXNB2, S100A16, THBS2, TAGLN2, FN1,
OSMR, ZYX, PCOLCE, TPM4, RARG, TGFBR2, G6PD, EIF4G1, ANPEP, LRP1, ACTN1, CAPN2, INHBA, PDE3A, ITPR3, PRSS56, IL1R1, MARVELD1, WNT5A, QSOX1, LAMB2, KRT80, CHPF2, RAVER1, NID1,
MMP14, LOX, PRKCSH, IRAK1, TPM2, LAMC1, PLOD1, ECE1, SBNO2, NNMT, ADAMTSL1, LOXL1, LTBP2, COL21A1, S100A11, AGRN, CD109, LRRC59, LTBP3, PLP2, CAV1, TBX18, SPARC, LAMA4, PDIA3,
PXN, PLAU, FLNC, COL4A1, TCIRG1, LRP10, XXBAC-BPG246D15.9, ZNF469, CD151, SLC39A7, SELENON, TOR4A, TNFRSF12A, ANKRD52, BMP1, DLG5, FOSL2, ITGA5, ECM1, ERGIC1, HMCN1, POSTN, EMP3, CLIC4, RCN3,
PLXND1, ITGB5, FSTL3, TXNDC5, CNOT12, PFN1, CXCL12, GRN, NID2, SURF4, SND1, RTL3, FLII, MME, SLC12A4, RHOC, CD99, MXRA5, LAMP1, GNG12, IGF2R, RHOD, FBXO32, ISY1-RAB43, PMEPA1,
CSPG4, CHPF, PTGER2, AKT1, IGFBP6, COL14A1, RP11-443P15.2, REN, ABCC1, ASPH, GALNT10, MAN2B1, ABCD1, LMF2, SEC24D, TWIST1, SYDE1, ELK3, PPIB, COL26A1, EMP1, MVP, TBC1D2B, CDH11, ARFGAP1,
AREG, PPAN-P2RY11, PLAT, ADAM9, TNMD, PLOD2, ARHGDIA, SLC16A3, ECEL1, S100A6, COL18A1, ADAMTS12, PDLIM7, VCL, MGAT4B, HOXA10, TTYH3, PVR, CAVIN3, THBS1, NT5E, FBLN1, PLEKHG4, KDELR3, SLC22A3,
TNFRSF1A, TAP2, CXCL1, DCN, MYL9, TIMP1, TMCO4, CH507-42P11.8, MEOX2, ETS1, GNS, PLOD3, PAPSS2, FKBP9, LMNB2, DTHD1, MXRA8, CTSZ, PRRC2A, CPA4, TGM2, PCDHGA3, FOXL1, KDELR2, LTBP4,
FXYD5, ADAMTS2, XPNPEP2, CREB3L1, SQSTM1, SULF2, CKAP4, CSF1, FAM20C, DCHS1, VASN, SMTN, LIF, GNAI2, TSPO, CGB7, FGFRL1, CAPN1, CTB-60B18.22, PERM1, MMP2, COL25A1, TNRC18, TRIM28, P3H1,
COL16A1, CDKN2A, LAMA2, ENG, FRMD6, MSC, EVC, TRAF7, CCDC80, EIF3B, KANK2, TGFBI, LAPTM4A, APCDD1L, MAN1B1, SNAI2, S1PR3, COL8A2, EVA1B, ACADVL, YAP1, TNFRSF10D, CCND1, OLFML2A, KIFC3

Transcription factor: TWIST2 (twist family bHLH transcription factor 2)
